CSRNP3 (cysteine and serine rich nuclear protein 3)
Homo sapiens, ChEA3 tissue library, innate immunity

Content: genes co-expressed with the factor in samples of this tissue

Co-expressed genes (300):
DCX, MAP2, SCN3A, CHL1, TMEM178B, ROBO2, CLVS2, ANK2, NBEA, CACNA2D1, THSD7A, PAK3, RAB3C, ASXL3, CNTN1, KIF5C, CXADR, PPP1R9A, GRIA4, TMEFF1, MAP6, RP3-403A15.5, FNBP1L, RBFOX2, ADCY1,
MAGI1, PNMA2, ADGRB3, KIAA1549L, DACH1, GRIA3, CTNND2, SOX11, MAPK10, STOX2, EBF2, CASK, DLG2, PEG3, FAT3, SEMA6A, ADGRL3, ABI2, MAGI3, FLRT3, SERTAD4, ROBO1, DPP10, PPFIA2, TRIM2,
KIAA1549, ST8SIA2, UNC5D, ELAVL2, POU3F4, ZIC1, NRXN1, DPYSL3, ERBB4, PFN2, GPM6B, KIF1B, NEO1, NOL4, FZD3, SOX9, NFIA, LRRC4C, SCN3B, KIF5A, POU3F2, KIF3A, PGAP1, DCLK1, GRIA1,
PCDH10, MEGF10, SCN2A, PLPPR4, MMP16, DDAH1, SYT1, SLC35F1, RFX3, MBOAT2, NMNAT2, NOVA1, WNK3, AKAP6, PTPRD, MYEF2, TTC3, RUNX1T1, MN1, ZNF608, TMEM47, PEG10, NAP1L3, ADGRL2, KIAA0408,
RUFY3, TENM1, PTPRZ1, ZIC3, DCLK2, GRIN2B, GNG2, MYH10, FAM171B, GRIA2, MYT1L, MTURN, MAP1B, CD24, GRID2, KIF21A, ADCYAP1R1, DCC, CACHD1, ZNF711, CASD1, PARD3B, SYT13, GPM6A, PAK5,
EBF3, ARHGAP21, WNT3, FSTL5, CNTN4, TENM3, NRG3, LRATD1, AKT3, PCDHB10, PCDHB2, NREP, USP22, SEPTIN3, NUDT3, PLCH1, GPR161, ABAT, ZNF536, NOS1AP, DZIP1, SCAMP1, NLGN4X, NTRK2, PCDHGB6,
TMEFF2, CDH2, FIGN, B3GALNT1, SPTBN1, VANGL2, GRM5, RFX4, QKI, AGAP1, ZIC4, SNAP91, TUBB2B, SYT11, NCAM2, DLG5, AFDN, BSN, CPLX2, SLC16A14, TCAF1, TFAP2B, MPDZ, LRCH2, PCDHA6,
SLC17A6, RAB6B, PGAP4, SDK1, FIBIN, KIF3C, ANKRD50, JAM2, TUB, WASF3, NOVA2, AUTS2, SNCAIP, SCRN1, TMOD2, RBFOX1, RP11-382A20.3, PCDHGB7, NRCAM, PHYHIPL, TOX3, ARK2C, CRB2, FHOD3, GAB1,
PCDH7, ST8SIA1, IRX2, LIFR, ZNF532, KIF26B, MORN4, IL17RD, CADPS, TJP1, NFIB, CNTN2, SORBS1, PIK3R3, CBX1, KLHDC8A, MID1, FRRS1L, ARL10, TENM2, PAX3, SGCB, PCDH17, PIP4K2B, EPB41L4B,
SOX1, SOBP, PCYT1B, RELN, MDGA2, TMEM35A, PCLO, NCAN, FAM171A1, NEUROD6, WNT7A, EFNB3, SRGAP3, CRMP1, ZFHX4, PRICKLE2, SLAIN1, CASTOR3P, NPAS3, SPHKAP, RCN2, SCHIP1, POU3F3, ATP1A2, REEP1,
CCDC102B, CRISPLD1, PNMA8A, SOX4, PKIA, RGMB, RAB9B, NLGN3, MCF2L, NLGN1, SV2A, SMARCA1, PPP2R2B, RGS8, GPRASP1, PTPRG, ARFGEF3, C14orf132, DPYSL5, GOLGA2P10, EGLN1, KIF1A, LRP2, PTPN21, SCD5,
PYGO1, SLC4A4, LMX1B, NEUROG2, ENAH, NCKAP1, GLI3, BRINP3, CAMK4, PAM, PREX2, PLPPR5, NUDT11, LRRN1, KCNQ2, MAP9, COL4A5, WNK2, FEZ1, NHLH2, TSPAN5, LRRTM2, RCN1, LRP4, DAB1
